# NCI-H1755

Organism: Homo sapiens
Source: Enrichr library DepMap CRISPR GeneDependency CellLines 2023
Set type: genes whose CRISPR knockout reduces the fitness of a cancer cell line
Resource: https://depmap.org/

Genes (530):
KPNA2, MANF, NR2C2AP, MGA, MBTD1, RPL15, RPL23A, UGP2, SLC7A5, HBS1L, TAPT1, PPP3CB, CDK5RAP3, TBX1, TOR2A, APC, MTMR6, ANKRD11, SRSF5, CYFIP1, INTS15, ZNF91, RAPGEF1, NCKAP1, MCPH1,
H2AC25, SUB1, WDR59, DOCK6, RUNX2, KPNA6, MTHFD1, GET1, MPPE1, ITGB3, TSLIG3B, ATP5ME, KLHL11, ZNF593, ZSWIM8, FCGR1A, MSL1, IMPDH2, CPAP, UNC45A, TXNRD2, BET1, CSK, ATIC, CBX3,
ASF1A, ASH2L, SCAF11, EMC2, COMMD5, BLOC1S2, PAK2, UFM1, MKRN1, RPS10, RTL10, NKAPD1, SMARCC2, TRMT2A, MMACHC, NMI, TSPYL5, REV3L, NACA2, COXFA4, SNRPD3, DDA1, CYB5R4, MRE11, FAM120A,
VCPIP1, WDR26, AKIRIN1, KLF16, AQP7, BRAT1, LMNB1, COMMD2, C1D, MAEA, ZNF687, LARP1, TEN1, ADRM1, ADAT2, RPL21, PTDSS1, RANBP3, ASS1, CLCC1, H2AC7, VPS39, RSPH9, C3orf38, USP15,
PRKACG, GGT1, INTS13, PPP2R5C, VPS53, CCS, HSPA14, IGF1R, CUL2, TIGD1, HOXC10, DOLPP1, DNAJC3, EFR3A, RANBP1, ARID1A, CAPRIN1, EIF5B, TLN1, WDR73, RPRD1B, SEC62, ANKMY2, GOLT1B, LIN37,
MARK3, IFFO1, TPM2, VEZT, DET1, ELF2, PDZD4, COG2, SUMO2, VPS50, RNF103, RFC1, CDC25B, MAPKAP1, TOP3B, FPGS, ZNF273, USP18, LIN9, UBR5, HNRNPA2B1, CKS2, NUP35, ERCC4, UBC,
MEN1, GCN1, TUBD1, SVBP, PRODH, CEP97, SNAP29, WDR70, KCTD10, TEDC1, ELMO2, PIM1, ARID2, CHTF18, AIFM3, KIF18B, SURF4, LAMTOR4, ACACA, DIDO1, RAD52, SSBP3, COP1, RNASEK, RPL35A,
NFE2L2, ATXN10, TANGO2, NASP, INHBE, PIK3R4, GATAD2A, MAPK1, GSC2, MED7, POC1A, BRCA2, DGCR6L, VPS54, RGP1, CCND3, TNPO1, TSEN34, TUBB2B, CENPF, ZFAND3, COX19, NSUN4, ISYNA1, PSTK,
RPS6KA3, LEMD2, GTF3C6, TRIP13, CTDNEP1, AMY2A, H3-4, GCSH, AHCYL1, IMMT, EIF4ENIF1, ZNF143, SIX1, ACTR5, KLHL22, SLC7A4, MEAF6, WAC, GLRX3, PSMG1, SRC, CCDC43, SAFB, UBA5, PYM1,
SSR2, NISCH, ALG5, ZFC3H1, HIKESHI, GOT2, PCM1, TEDC2, ARPC2, KATNB1, HEMK2, DPH2, FERMT2, NCOA4, GIGYF2, EMC1, SPAG5, PTBP1, DPH1, LRRC37B, OOEP, ATMIN, NPM1, MGAT1, ASCC3,
RPL7L1, TDG, SOWAHC, PAXIP1, SINHCAF, KRTAP10-9, SOCS3, ITGB5, TNS3, PRKAR1A, PFDN4, LSM12, SMIM3, BTAF1, DERL1, TUBG2, NME2, CEPT1, AKR7A3, CARM1, UBE2H, THOC6, TMEM167A, DPM2, FNDC3B,
RAB3GAP2, FANCM, EAF1, RPRD2, RRP36, SLX9, IRS2, PXN, RPS2, CDCA2, EEF1A1, DPY30, PFAS, ALG8, TUT7, DCTN1, KMT2D, C22orf39, PAPOLA, SCAF4, UAP1, SLC33A1, ZNF74, CBFB, SMPD4,
PMM2, TIAL1, TPRKB, DGCR2, ZNF506, SLC25A41, ARL8B, ESCO2, FAAP24, DNAJB11, UTP14A, IER3IP1, SLC4A7, DDX1, EDC4, MESD, ARHGEF7, RPL36A, DDX17, GART, MYBL2, ATP23, KRTAP21-1, PHF23, PCBD2,
C18ORF21, FGFR1, SLC35B2, NSMCE1, ZFP36L2, GGTLC1, CBLL1, POLR3D, STEEP1, CHTF8, UFC1, ZDHHC8, UBE2S, RRN3, CLTCL1, NRDC, ATP5PF, TSC22D2, ASB6, FAAP20, RTRAF, HSF1, PDS5B, C8orf33, AHDC1,
CEP131, CXCL1, TBC1D28, ALG6, TACC3, PIGB, FOXM1, KCTD9, RBIS, YPEL1, SPCS1, MPI, WDR36, MMGT1, SERPIND1, RTTN, SEPSECS, SCAF1, MED10, INTS4, EIF4E2, CAD, BRCA1, MPRIP, LELP1,
NDE1, NEK1, MRGPRX3, NUP58, PATL1, CNN2, ATP5PO, DPM1, THAP7, RAB4B, CNOT9, PIGO, PIGK, ACSL3, CITED4, RPL6, FANCI, FLCN, CEP85, TADA2A, SNRNP48, RAB7A, USP14, LAGE3, RMI2,
ARHGEF5, EPC2, RPL13A, PTK2, ITPKA, HEXIM1, SCYL1, LYSET, RER1, PTRH1, TEAD4, HAPSTR1, THAP12, POT1, REST, STT3A, HNRNPA1L2, ATP5MK, SPINK14, COMT, ADAP2, SCARF1, DIS3L, ATP13A1, RHBDF1,
MCMBP, ILK, PDCD6IP, MBTPS2, CDK6, WWTR1, SDF2L1, VPS29, ARID4B, UXS1, CDS2, H2AC8, PPIP5K2, PUM1, SRRM2, HLA-C, RRAGC, SMG1, OTX1, PIGW, NPB, RBM10, SEPHS2, DROSHA, EMC4,
SACS, H1-2, CRYGD, GPI, ITGAV, TKT, PNKP, TSPAN31, RAB10, VPS52, CACNB3, GID8, YWHAZ, PDCD5, ADSS2, ANAPC13, YEATS2, BARD1, PIGU, ZNF426, C9orf78, VCL, ICE2, ELAVL1, DCAF15,
PTPN1, RBM18, GGNBP2, KCNC1, RPSA, INTS14, VPS16, CNPY2, STAG2, IDH3A, EIF1AY, LCE2C, TUBB4B, UFL1, LCN6, ORC3, SIGMAR1, LCN8, KXD1, SLC25A28, SLC20A1, TSC2, HASPIN, GMNN, MIX23,
CCDC137, BRAF, SPECC1L, ARHGAP11A, PIGV, COASY, TUBE1, CADM4, PARP11, LCE1F, PGM5, SAMD4B, AQP12B, DIP2B, MARK2, PRDM10, PRRC2C, DYNC1LI1, KIF2C, SGO2, ARF1, DDN, HSD17B12, PDCL, AIFM1,
RILP, RMND5A, CBX1, SLC25A10, RRAGA
